# long-chain fatty acid biosynthetic process (GO:0042759)

Organism: Drosophila melanogaster
Source: FlyEnrichr library GO Biological Process GeneRIF
Set type: genes linked to the term through PubMed papers that mention both

Genes (9):
Mtpbeta, slo, ACC, Acsl, bgm, wat, AANATL2, Mtpalpha, hll
